VA-ES-BJ
Homo sapiens, Enrichr library DepMap CRISPR GeneDependency CellLines 2023

Set type: genes whose CRISPR knockout reduces the fitness of a cancer cell line
Resource: https://depmap.org/

Genes (224):
ABHD17A, ACTR5, ADH5, ADRM1, AGAP9, AKIRIN1, ALDOC, ALG10B, AMY2A, ANXA8L1, AQP12B, AQP7, ARHGEF5, ARMC5, ATXN10, BAP1, BLTP2, BRAP, BRAT1, BTAF1, C17orf58, C18ORF21, CA5A, CACNB3, CADM4,
CAMLG, CCDC137, CCND3, CDCA3, CDK6, CENPF, CENPP, CEP131, CEP295, CEP85, CHTF8, CIP2A, CLK2, CNN2, CNOT7, COIL, COXFA4, CRK, CSDE1, CTAGE9, CUL2, CYP2A13, DCTN1, DDX31, DND1,
DPPA5, DRAP1, E2F3, EGLN1, EIF4H, ELAVL1, ELMO2, ENSA, FAAP100, FERMT2, FRG2C, FSCN2, GAB1, GET1, GJA3, GMNN, GNG5, GOLGA6D, GOLGA6L6, GOLGA8M, GOLGA8N, GOLGA8R, GPAT2, GSTM4, H2AC7,
H2BC3, H3-3B, HAPSTR1, HCN2, HMGN1, HNF1B, HSF1, HSPA14, IFITM2, ILK, IPO4, ITGAV, ITGB5, KCNA10, KDSR, KIF18B, KIF22, KIF2C, KLF16, KRT31, KRT33A, KRTAP10-9, KRTAP19-3, KRTAP4-3, KRTAP5-1,
KRTAP5-3, LCE1B, LMNA, LRRC37A3, MBTPS2, MCMBP, MDM2, MDM4, MOG, MRPL3, MT2A, MXRA7, MYO10, NAA35, NACA2, NASP, NDUFA13, NFE2L3, NFKBIE, NFRKB, NGLY1, NME2, NPEPPS, NSMCE2, OLFML3,
OR10C1, OR1E2, OR4C46, OR7G3, PAN2, PCNP, PDCD6, PDE6G, PEF1, PHF12, PIN4, PKN2, PLG, POC1A, POLR1G, POM121, POT1, PPM1D, PPM1G, PRB2, PRDM10, PRDX1, PRDX2, PRUNE1, PSME3,
PSMG1, PTBP1, PTK2, QRICH1, RAB35, RAC3, RAD51B, RASA4, RHOA, RIF1, RNASEH2A, RNF168, RPL41, RPP25L, RPRD1B, RTRAF, RTTN, S100A11, SCAF4, SEPHS1, SFR1, SHLD2, SINHCAF, SLC25A38, SLC25A5,
SMARCC2, SMARCD1, SOWAHC, SPATA31A7, SRRM2, SSBP3, STAMBP, STARD7, STRIP1, SUZ12, TACC3, TAF13, TBC1D28, TEDC1, TEKT4, TEPSIN, THAP5, TLN1, TMSB10, TNNT2, TPRKB, TRIM43, TRIP13, TSEN34, TSLIG3B,
TSPYL5, TUBD1, TUBE1, TUBG2, TWF1, TYRO3, UBE2H, UBE2O, UBE2S, UBE2V1, UBIAD1, UBR5, UCHL5, UNC45A, VPS16, WAC, WDR26, YEATS2, ZFAND5, ZFP36L1, ZNF273, ZNF511, ZNF622, ZNF91
